Organism: Homo sapiens
Source: Harmonizome dataset WikiPathways Pathways 2024
Set type: pathway
Association: protein-pathway associations from curated pathways
Measurement: association by literature curation

Genes (8):
- NAE1 (NEDD8 activating enzyme E1 subunit 1)
- CUL2 (cullin 2)
- ELOC (elongin C)
- ELOB (elongin B)
- RBX1 (ring-box 1)
- UBA3 (ubiquitin like modifier activating enzyme 3)
- ZYG11B (zyg-11 family member B, cell cycle regulator)
- CBFB (core-binding factor subunit beta)

Gene set: Hijack of ubiquitination by SARS CoV 2
Link: https://www.wikipathways.org/pathways/WP4860.html
